18757308-Table1
Homo sapiens, Harmonizome dataset GeneSigDB Published Gene Signatures

Study: PMID:18757308
Link: http://genesigdb.org/genesigdb/signaturedetail.jsp?signatureId=18757308-Table1
Set type: PubMedID
Association: gene-PubMedID associations by PubMedID of publication reporting gene signature
Measurement: association by data aggregation

Genes (12):
- SCGB3A2 (secretoglobin family 3A member 2)
- SCGB1A1 (secretoglobin family 1A member 1)
- ACKR4 (atypical chemokine receptor 4)
- NCKAP5 (NCK associated protein 5)
- HRH2 (histamine receptor H2)
- EDN2 (endothelin 2)
- CLDN10 (claudin 10)
- FMO3 (flavin containing dimethylaniline monoxygenase 3)
- CYP2F1 (cytochrome P450 family 2 subfamily F member 1)
- PON1 (paraoxonase 1)
- THRSP (thyroid hormone responsive)
- GABRP (gamma-aminobutyric acid type A receptor subunit pi)
